Organism: Homo sapiens
Source: ChEA3 tissue library, other lower GI
Content: genes co-expressed with the factor in samples of this tissue

Co-expressed genes (300):
ZNF354C, ZNF300, EFCAB7, ETAA1, HECTD2, TRPC1, ZNF25, GNPDA2, ZNF260, CEP85L, TIGD7, CTD-2561J22.2, ZNF17, SMARCAD1, ZNF180, MANEA, FKTN, UBXN2B, QKI, RP11-210N13.1, CRYZP1, ERGIC2, PRKD3, ZBTB33, DIMT1,
HAUS6, POT1, HLTF, GOPC, KLHL7, ZFP1, ZFYVE16, SOCS4, TMEM106B, WDR35, BBS10, FRS2, TUBE1, SUV39H2, FAM120C, SMAD5, PTAR1, BCLAF1, ZNF709, TAS2R20, TMEM263, SLC30A6, EPM2AIP1, NEDD1, NMD3,
ZFP28, ZNF92, SS18, CBFB, C18orf54, MIB1, KATNAL1, SPATA31H1, RFX3, CFAP97, MICU3, AC008914.1, ZNF449, PABPC4L, TRUB1, IFT80, RBM26, ZDHHC17, CDH12P2, CCNJ, WDR41, GPR180, ZNF624, CHIC1, ZNF441,
MTX3, CDC27, ZBTB26, DZIP3, RP11-526D8.11, CCDC14, ZNF214, BMI1, ZNF781, ZBED5, FAM13B, TAF1A, DCAF17, PCNX4, XPO1, ZNF117, CBLL1, CLOCK, ZBTB6, TWSG1, ATF2, PDE6C, TAS2R14, INSL4, RB1,
ZFP69, SIKE1, GYPE, CPSF6, SYNCRIP, RCHY1, SLC39A10, NLGN1, MAP4K5, PEX3, POLI, DPY19L2P1, CATSPERE, MBLAC2, TRAPPC6B, ZBTB41, RNF146, EXOC5, ZNF184, SLC36A4, SFPQ, RWDD4, SMARCA5, GLYAT, B3GLCT,
NECAB1, TNPO1, TIA1, CGGBP1, DDX6, ZNF732, OSBPL8, CCDC82, ZC3HAV1L, BAG4, MINDY3, GTF2A1, ZNF146, TAF2, AACSP1, ZNF680, RP3-382I10.7, ZNF770, RP11-30L15.4, ARL14EP, OXR1, CTC-493P15.2, TRIM33, EIF3EP1, TASOR,
RP11-611L7.2, ZNF84, SOHLH2, ZFR, LTN1, SMC6, RAB11FIP2, BCAS2, CTD-2623N2.3, APPL1, ZNF510, RANBP6, ATG4C, DSCC1, AEBP2, CENPI, TTC14, NHS, NAP1L3, ZFP2, PPP2R5E, HAUS3, ZNF107, HACE1, ZYG11B,
C4orf46, DCUN1D4, IMPACT, LZTFL1, RP11-678L1.1, FAM76B, RP3-468K18.6, TTC33, PYGO1, ALG10B, RP13-210D15.8, ZNF24, ELMOD2, PMS1, SLC22A15, POLE2, TRIM23, ATRX, RCBTB2, WDR36, ACSBG2, ARL1, INTS13, FBXO11, IPO7,
PCDHB12, AC007000.10, ZXDB, MFAP3, USP44, PRKAR1A, CCDC66, NUFIP2, G2E3, CALM2P2, KLHL9, TSNAX-DISC1, DCLRE1A, NUDT21, ZFP69B, ZNF572, ZHX1, IPO11, LYSMD3, OR11A1, HNRNPLL, ZNF726, PHF6, CUL5, MAP3K7,
RBAK, VN1R108P, AL596220.1, SLC25A36, ZNF197, RBBP9, PRPF40A, CLK4, ZNF730, INTS2, NFYB, LIN9, GPBP1, ZNF253, CAMSAP2, RPE, TOP2B, ZBED8, HFM1, RBM41, RBMS1, NXT2, KPNA3, RP11-686D22.3, CARF,
ABCA11P, ATP11C, JMY, ASF1A, ABCE1, SAMTOR, TRAPPC13, PMP2, AKAP11, ZNF248, DIS3, DHX36, ZMYM1, LONRF1, RP1-290F12.3, RP11-192M23.1, TMED10, TRNT1, TMEM123, RUFY2, FOXD4L5, UBXN7, PURB, INTS8, TMEM184C,
SLC25A40, MSANTD3-TMEFF1, RBM45, CHML, DPY19L1, ZNF112, NFYA, BIVM, UBA3, GTF2H2C_2, STAM2, BEND6, TTC3P1, THOC1, TAF5, CACNA2D1, GMPS, PARPBP, CASD1, RP11-474D14.2, ZNF491, BNIP3P26, E2F6, FGFR1OP2, B3GALNT1

Transcription factor: ZNF287 (zinc finger protein 287)
